Organism: Homo sapiens
Source: CellMarker 2.0
Tissue: Undefined
Condition: Melanoma

Marker genes (1):
- CD45RO: experiment (PMID 30753825)

Cell type: Memory T cell, Undefined, Melanoma
Cell Ontology: CL:0000813
Papers: Distinct Immune Cell Populations Define Response to Anti-PD-1 Monotherapy and Anti-PD-1/Anti-CTLA-4 Combined Therapy. Cancer cell 2019 (PMID 30753825)
